Factor: LMO1 (LIM domain only 1) (part 4 of 4)
Species: Homo sapiens
Database: GTRD 20.06
Method: at least one ChIP-seq meta-cluster of the factor in the promoter, -1000 to +100 bp from the transcription start site

Bound genes, continued:
RRAS2 ZDHHC17 WDFY3-AS2 GTF2A2 GCHFR OAT PPP1R10 ZNF823 RFX1 ETHE1 ABHD14B RNF31 GLTP TONSL PRAME-AS RCAN3 OSGEP NFATC4 SBNO1-AS1 PSMD4 ENSG00000224555 UBN1 EPS15 EIF3E ERI2
PLK2 ENSG00000260678 KDM5C ZBED6 CAMTA2 HDAC11 SUCLG2 CCDC78 CPTP HYDIN RN7SKP57 ANKRD20A11P LAMP1 H2BC15 TMEM63A CPSF2 RPAP1 LOC127814295 SEPTIN6 RPL18A CHCHD3 PDCD6 ENSG00000275406 NAA30 SMARCAD1
ARID4A NUB1 EMCN FAAP20 PICALM LINC00652 VPS37A M6PR IMPA2 PSMC3IP ZRANB2 CCR2 ZDHHC9 RSPH14 PRR13 MTA1-DT ENSG00000215154 ENSG00000246898 RNF6 MIR4733 PPIL1 RNVU1-21 NCOA3 FBXO31 TTPAL
CAMKK2 AC114956.1 PIP4K2A VCL ENSG00000228242 AKAP3 C15orf62 PPP2R5D CHMP4A RETN LMBR1 CHERP AC233280.1 PRMT5-DT STXBP2 ENSG00000268784 GFAP CIB1 PLXNB2 CCNYL1 TWF1 SEC23IP DNAI1 COG3 AL139424.1
PLEKHM1 PSD4 DVL2 UACA CHST14 ZFAS1 ZNF799 IDS ROBO3 PHF6 FAM120AOS KIF15 MRPL39 SURF2 EIF4E2 ZNF570 ENSG00000272192 LINC00243 SMARCB1 STAG3 UBE2G1 IL7R CCDC30 TTYH3 AC093915.1
GGACT TNK1 TSN MIR7-3 FKBP14 VPS8 LOC124905013 AC007513.1 TAF2 ENSG00000274949 SELENOH UTP25 LMAN1 ENSG00000245468 ZNF770 USP30 METTL23 ARIH2 LOC100288637 STX16-NPEPL1 NRARP LOC100507562 ARPC3 SLC48A1 BCL6
GXYLT1 MERTK RAB5B SLCO4A1 MPZ CD84 MPG NICOL1 AC007834.1 AL442128.2 TPM2 MOGS LINC02014 C1QL4 PTPRG-AS1 ENSG00000267228 RTRAF HIKESHI HAND1 NAPEPLD TRIM35 CAPN15 LINC02377 STK17A RNA5SP307
CAPNS1 ZMAT3 ENSG00000266673 TMEM223 ENSG00000224128 MRPS18B SLC35F2 ENSG00000267751 MIR320A GABARAPL1 EI24 ENSG00000266824 ENSG00000181135 TRGV7 H4C4 BRI3 TERC FRAT2 PJA1 MB ENSG00000281126 CPEB2 ELL3 RNU2-17P NCAPG
MTRR MLX MMS22L ATP5F1B YIPF5 KLHL8 AL109811.4 LOC105371773 RMDN3 MRPL22 ZWILCH BCAP31 OXA1L PHF14 SNORA13 RN7SKP125 AL160291.1 APOBR SFT2D2 RHNO1 ENSG00000278990 DCTN6 ADGRE2 PNRC2 TSPAN9
CHID1 RNF115 KDM3B RNU6ATAC31P SEMA4F C11orf91 UBXN2B NANS UBE2W NDUFB11 AC100778.3 MEF2D SAMM50 GPBP1 NIBAN3 ENSG00000279803 DHRS1 TCTA SF3A3 AC091271.1 TRIQK N4BP2L1 IREB2 NAA40 SLC39A13
MIR3180-4 CYP2E1 GLI1 ENSG00000182621 TRAPPC6B EIF2S1 ACAP1 TMEM121 AC005342.1 AC020659.2 SHLD1 ZBTB24 NIPAL3 ZNF18 ENSG00000224614 TEX38 WSB1 DGKZ EFNB1 SYS1 RNF34 ZNF232-AS1 RASGRP3 SUV39H1 PKNOX1
VGF GOLGA7B ADAMTSL5 ACOT7 L3MBTL2 MIR3143 AC069213.1 GLS FCSK ADGRL1-AS1 PGM2L1 TMEM14C ZNF14 KCNAB2 TOPORS TAF9 VASH2 AC074032.1 PITPNA-AS1 MIR4999 GPR132 OLFM2 AC067930.3 ENSG00000259827 GCA
OAF MIR3934 MAP4K3 SNRNP25 NUDT4 ISCA1 SCAF8 RPL31 PSMD2 FHIP1B AC008686.1 SCAMP1-AS1 RPL17-C18orf32 GOPC RPS3A TMEM18 AL161668.1 RPL36AL TFIP11-DT FADS1 PCBD1 UBALD1 FAM174A MIR4519 DAB1
LINC01291 ATP6V1C1 AKAP5 DLGAP4 SLC4A8 CIRBP NT5M ZBTB3 ERCC3 SLC9A1 FUS POLR2J4 ELP5 ENSG00000233825 PGP VANGL1 PLCB3 NME6 WDR55 TEAD3 CYP4F12 MPC2 ENSG00000256847 PEMT AP006287.2
DUSP6 SPTBN4 ZSWIM9 CYP4F36P DCAF4 RILPL1 RNU5E-4P ENSG00000273217 PMS2CL SNTB2 DGCR2 COQ7 SRD5A3-AS1 TSHZ3 H2BC7 BANP DICER1 CRISPLD2 CCDC127 AC091180.3 TOP2A ACADVL DCP1A RNF111 AC007036.3
DKFZP434A062 LOC730098 ARRB1 KCTD6 RAB43 WDR11-DT PTEN FGD5-AS1 VMAC ZNF595 CFAP69P1 SQSTM1 ADAMTSL2 UBE2E2 KCNH1 MTCO3P2 TBC1D17 TBC1D2B TTI2 RMI1 JAZF1 NFATC1 TPP1 AC013394.1 CACNA1B
CFAP298 ELAC2 DTL LOC105274304 RPS27L MED6 ENSG00000255513 PLRG1 SEC23A GRAP2 USP39 FKBP15 ABCA9-AS1 NABP2 JARID2 TSSK3 SIVA1 TCEAL9 UBL3 ENSG00000255254 AC004839.2 SCN2A ST20 ENSG00000220412 TCAIM
CD27 CHMP7 ATP5MC2 LIN7C CSNK1D PLEKHG5 RLF RPS27A SLC18A1 EMC2 AC127002.2 CSNK1G2 TBL1XR1 PTGES2-DT RN7SL521P TAGLN2 HIF1AN RTL8C ASXL1 MDC1 BNIP1 AC119396.1 AC004895.1 PYHIN1 ENSG00000233850
WDR26 TAGAP AFF3 DCXR-DT ENSG00000267905 CSRP1 RALBP1 TMEM60 DIPK1A C4orf46 ENSG00000242759 COPS5 SYNJ1 ENSG00000234928 POLRMT NRM PRKCH NEK2-DT ERF STAT1 NDUFB9 ACSL1 RFK GANAB MIR132
A1BG ABCG4 IPO7 UBE2D1 TMCO1 TRAF4 UBTD1 ITGB2-AS1 SERINC5 ENSG00000281311 ZNHIT1 LENG1 SENP3 AC009163.7 SIPA1L1 GPCPD1 LRPAP1 SMIM26 SGF29 ENSG00000267532 LRFN4 AC009063.1 DGUOK-AS1 MGLL AC137590.2
ENSG00000229766 KLHL12 HAUS5-DT KIRREL2 SLC30A6 MIR301B WASL NPC2 CFAP36 BPNT1 EID2B CKB ST13 ABRAXAS2 TMED5 RSPH4A EEF1D AC009133.2 MSMP YPEL4 RBM23 HNRNPAB PTPN18 SLC29A3 MPND
DUSP18 DNAJB8 PKIG SLC44A2 UBASH3A WDR45B ADIPOR2 DPH5-DT ENSG00000251445 OR10T2 COQ10B TDP1 PPT1 CERK PPP2R5E ZMAT5 ZNF433-AS1 FANCD2 SC5D SERTAD1 ZNF271P IKBKG GAK RGS2 ZNF101
RUNX3 AKAP8L SP1 ODF2 ISY1-RAB43 RNU6-9 CCNO HSPA5-DT ZDHHC23 LOC105370777 TRIM62 CEPT1 SCAF11 RASIP1 JMJD7 SLC38A12 ANKRD36B LOC101926907 MAPK3 TRBJ1-2 PDCD4 C21orf91 LIMD2 ENSG00000270419 KLF2-DT
NUP43 BTNL12P DHX34 DIS3 BLVRB RN7SL692P SFT2D1 CACNA2D4 ENSG00000261485 TMEM164 EFCAB13 BCAN-AS2 NFYA SLC25A32 TMEM272 LIN9 RNU6-97P ZNF497 GNA13 PPP1R15A SLC19A1 IDH3G NDEL1 PEX5L TRMT44
AP000892.1 ENSG00000272556 ZNF256 MTIF3 MIR5091 RAB1A AC116366.1 CREB3 NDUFB8 N4BP1 COG8 GNAO1 SLC30A6-DT RSPH1-DT EXPH5 PIK3IP1 ARL5A ESS2 LOC124900406 SLC25A1 CENATAC TCOF1 LINC02481 WDR89 SNHG5
ERGIC2 ZNF277 AHSP LOC100421622 KNSTRN LRRC61 TAF1A SNAPIN PSMA5 SLC36A1 ENSG00000272172 CHKA STRN3 CENPH C2CD3 LYPLAL1-DT CXCR3 NEMF FBXO7 CARMIL1 HYCC1 LCP1 SLFN11 ELP4 RPP25L
RBM6 ENSG00000268173 EDC4 IDUA UQCRC2 TLR6 RAD54B MBD1 CNRIP1 ZFP62 AC092120.1 IFRD1 BORCS8 GXYLT2 HAPSTR1 ABHD10 CSPP1 ENSG00000254314 PXMP2 GLE1 ZNF790 ASF1B TAF4 DCTPP1 P3H3
RNASEH1-DT RASAL2 PTPRC GZF1 LMNTD2 LINC02863 SLC25A46 RAB11FIP3 JUND RIOK1 ANKRD10 FBXO11 MIR4664 ENSG00000278791 FLII NIP7 PHF8 ENSG00000260498 EOLA1-DT TUBD1 ENSG00000271040 MIR3659HG ASB6 ENSG00000230124 HIRIP3
CCDC7 MELTF-AS1 CYB5D1 STK10 INTS15 INO80C RERE ENSG00000245910 CYB561A3 SMAP1 PGAP6 FRG1HP NEMP2 COMMD8 ENSG00000234233 PRDM11 HMX3 MIR762 STAP1 SOCS5 KIAA0232 CHRNA3 UBE3A SMOC1 CYBC1
ZEB1-AS1 CSRNP1 CAPZB INPP5A NDUFC2-KCTD14 STAC3 CD248 PMS2P3 ATP5F1A STX2 UBTD2 STARD3 RPPH1 ZHX3 ENSG00000196741 CPSF3 GPATCH4 AC135050.4 LINC00839 EFHD1 INTS14 IGF2BP3 ENSG00000248275 ZNF384 SLC25A20
MIR4437 NMRK1 SDHB POU3F1 RNVU1-27 TCEA2 HACE1 ZFP69B PINX1 MNMIP1 ENSG00000257433 RNU7-38P MFSD8 AP000894.4 UQCC1 GATA3-AS1 IGF1R PXN H4C12 ENSG00000279114 ENSG00000252211 UBL7-DT CPNE1 CD244 DGKA
SMG1P5 KLHDC9 CRK CISD1 TMEM245 VIPAS39 ENSG00000263212 LOC107984643 ATXN10 HCFC1R1 SPIN2B SLC30A4 RAB5IF AL161772.1 XPOT MRPS7 THAP7-AS1 CGRRF1 ENSG00000253390 ZC3H3 AKAP10 ENSG00000233410 JARID2-AS1 TPMT ING3
PDE8A LMNA PEX5 AMOTL1 ENSG00000250061 OCA2 ACAA2 STRAP TATDN3 LYL1 ENSG00000271888 MICU1 CLIC4 TM9SF4 BABAM2 MRPS34 MACO1 MIDEAS-AS1 ZNF687 ENSG00000283515 AC009118.2 AHCTF1 SNX10 LRP10 ATG16L2
SFXN1 SAP30BP PHYKPL USP24 POGLUT1 ENSG00000273257 ENSG00000263620 ENSG00000269181 ENSG00000270876 ENSG00000283445 ENSG00000260658 BMPR2 TAF6 DENND1B RGS9 NANOS1 PHOSPHO2 DCUN1D2 SRD5A3 ENSG00000225513 ICE2 CCZ1 AC005288.1 SKIL UBA52
TMEM127 CCDC71 LIN37 TRIOBP PCM1 ETS1 MRS2 CDK2AP2 KLRG1 UBE2L3 OGFOD2 ZSCAN29 MIR548AL COMMD1 ALDH1A2 KMT5B LNP1 DIP2B ZNF451 POU4F1 SURF1 PIGB RPLP0 JUNB GRM4
ZNF212 CDYL-AS1 CISH MIR548T BRF2 LNCOC1 GFUS PDLIM7 MSL1 PPP1R13B MEX3A GDE1 ZFP1 SEMA3G ENSG00000279693 SLC39A3 TPRA1 AL136368.1 HEXA-AS1 INF2 FBXL9P USP2 GATC AL139120.1 COX11
NSUN2 RIGI POLR1HASP AOAH ARHGEF39 ENSG00000263934 TH RRN3 GCSAML DGAT2-DT RBKS MZB1 AC092279.1 ZNF776 INO80B ENSG00000253917 LSM2 MT-TC PTDSS1 MAPK1IP1L ENSG00000251516 ATRN PCAT7 CHCHD1 CMTR1
CLEC2B ATP6V1A CD53 ARGLU1 TTC23 FO704657.1 RASAL2-AS1 BFSP2-AS1 ZBTB25 RNF11 PELI2 AC090948.2 MIR4453HG RPSAP31 NXT2 USP42 ERMARD ZPR1 FARSA ABCC5 USP20 ENSG00000235513 RNU6-919P STRA6 ERP44
VPS37B UBE3B EEF2K C17orf114 CDKN2C ERCC6 CORO1A TOMM20 CXorf38 LOC100652758 ENSG00000241990 MKLN1-AS FOXJ1 GPN1 AC112693.3 PPP4C AL031665.2 HARBI1 FN3KRP ADSL BRAF TRMT13 OXLD1 GPR176-DT SNORD95
ENSG00000281676 RRP1B SERTAD2 JAKMIP1-DT SYS1-DBNDD2 DLGAP5 AC134772.1 HNRNPH1 ENSG00000259632 ERAP2 EXOSC7 FPGT-TNNI3K ATAT1 NOLC1 WTAP PCDH9 TMEM86A WAC ASNS RN7SL555P WBP11 CTNNBL1 SMIM30 GLRX3 AC012150.1
EEF1A1 CFL1P1 MPDU1-AS1 SLC16A3 SLA ENSG00000120709 ABL2 Z95114.4 ARHGEF2 BORCS7 NEURL4 DLEU2 NDUFAB1 EFCAB14 FAM171B PPP1R8 PTPN23-DT ASCC1 SMG1P3 ENSG00000279397 SQLE PEX11G ENSG00000253603 RARA CAMK2A
MTMR4 FOXP1 ABT1 DCAF15 MIR212 BEX2 CD79A IL2RG AC016257.1 VMA22 NCLN STAG3L5P PANO1 HISLA HDGFL3 ENSG00000280734 STYXL1 PLAA CDK8 RALGPS1 METTL4 SEC23A-AS1 TUT4 RNF227 ENSG00000141858
TNK2 BHLHE40 PRR36 B9D2 PARP14 SELENOW PPP2R2D THAP4 RALY ENSG00000227813 ARMC9 URGCP-MRPS24 AC069185.1 B4GALT4 LINC02728 ATN1 HACL1 MDFI IMMT SNX24 INTS7 EXOSC3 XPO4 KRT8 MTURN
MTHFD2P7 ARAF SNX17 ZNF653 DCP1B ARHGAP44 PXN-AS1 SERPINE2 ITGA5 NDUFAF6 LLGL2 RPL29 PSMB7 NISCH TXNDC17 PTPN13 CRY2 ATF3 POLR2J3-UPK3BL2 CTDNEP1 TMEM160 HDHD2 TOM1L2 TRBV8-1 RTKN2
GATAD2B SSH1 LOC105374042 FERRY3 TMEM168 GIN1 ENSG00000227160 ZEB1 AL117332.1 RTEL1-TNFRSF6B CERS4 TCF12 MICU2 ENSG00000260219 PGAM1 LTBP2 STK16 TIMM17A ZNF764 ABCD1 AGPAT2 KIF20A PDCD2L SLC25A3 MICAL2
PRNP ZNF75A ENSG00000168852 ANKRD17 FANCA POLK ZNF134 POLQ VPS11 FAM86GP MT-TP GBA1LP RFX3 SENP5 RDH14 EXOC6 TGFBR1 AC135371.1 ENSG00000250400 ENSG00000166272 HSPA2 NCSTN NOL4L LCMT2 DUSP28
PDCD10 LINC00896 SNORD60 LGALS8 AGFG1 CBX5 ENSG00000169084 RCE1 ISYNA1 APAF1 DENND1C BIK MYB CCDC9 LSM4 NDUFB5 NCKAP1 FLRT3 COPS3 NAP1L4 AP000345.2 AKAP13 ZDHHC24 ITGA4 WDR90
PPCS PCNA TRERF1 MYADM TMEM192 PIP5KL1 SNHG4 MST1 GOLGA2 MAP4K3-DT ANKRD50 ARPC4-TTLL3 EPG5 NEK1 KIF18B SLC3A2 GRB2 ATP6V1G1 CEP85L SNAPC4 COX19 LINC02168 MAN2A1 TXN ENSG00000228144
OTUD3 BRIX1 TMEM116 RAB11B TINF2 GALK2 C5orf22 AC012560.1 PER2 CCDC86 CPNE5 TPGS2 SFR1 SEPTIN7P2 ANP32A VTN PLAU AC110285.5 ULK1 SNPH MT-TN TRBJ2-2 ENSG00000283189 TRPV5 CDC25C
MRTFA ARHGAP11B-DT LRCH3 AATF PAOX MRPS27 USP13 TADA2B ENSG00000258051 COPG2 MAP3K11 WDR20 HBP1 LOC101927661 ENSG00000263307 RPE ABCC8 LINC01569 ZNF343 SIAH1 ADM DHX33 DNMT3B ACKR3 MPHOSPH10
SNORD13 CYTIP AHI1-DT MGC16275 TNFSF12 PHRF1 AP001412.1 ENSG00000260103 SMC3 MIR5087 VAMP7 ENSG00000269961 CDC42SE1 GTF3C4 CCDC174 SLC2A13 ZNF672 PIEZO1 ZNF641 ENSG00000251151 LIMK1 AC007389.5 DIPK2A PRIMPOL ZNF182
DIS3L CYB5R4 CILK1 CCDC157 MGAT5B GNB1-DT ZSCAN23 FCHSD2 LOC107984948 RPL21 NEMP2-DT ENSG00000230155 CD46 HSP90AB1 RN7SKP190 MRPS18C MYG1 FAM117A APTX AL110503.1 MIR4449 LOC124904116 ENSG00000248751 ENSG00000257221 WDR35-DT
ANKRD13D DZANK1 RNU6-696P BMS1P4 ARHGAP30 PKD1P6 ENSG00000247049 USP3-AS1 ENSG00000240163 LAMA5 ENSG00000196096 ENSG00000251131 C2orf68 PNPLA3 SHANK1 AHCY AFAP1L2 NRF1 SLC38A3 ENSG00000283460 TULP3 ENSG00000271918 MTHFD1 C18orf54 TSC2
ENSG00000234658 SLC1A4 RPP21 GRK5 NCK1-DT LOC124900537 ZNF724 COG7 SHPK AGK-DT ATP23 TMTC3 AC009041.1 ROM1 UTP11 SPG21 GTPBP8 EIF5 ZNF324B ENSG00000269243 RCOR3 RNY3P11 RAB11FIP1 CSAD PLIN3
ERGIC1 IFIT1 AP5B1 LOC101927572 UFD1 MRPS9 ELOVL1 RAD51C AL121845.4 ENSG00000274086 CUX2 ENSG00000267986 ENSG00000270316 CCNE1 CSTF3-DT P2RY11 NANP RBM15B PIN1 CLASP2 CDC42BPA TCTN1 H2AC13 GAD1 WNK1
ENSG00000265257 RIPK1 ZSCAN25 CMC1 BSPRY RUSF1 YEATS2 UNC13A DENND4B MT-TM GLRX MSL2 FAM78A AC006238.1 SEPTIN1 EED PHF19 UBR4 TCFL5 RAB13 C15orf40 GOLGA8B POLE4 VSIR PTCRA
AC092720.1 SNHG1 CRTAP SAMD4B TCP11L2 BBS7 FLYWCH2 SLC25A37 ZNF30 MIR6781 HSPG2 ENSG00000225138 CDC123 MISO1 VCF1 PELP1 LMTK2 GPSM1 MLKL RFX8 RICTOR CUEDC2 CWC25 KLHL7 ZBTB41
CR2 HLA-E SMC5 NDUFA13 PHF20L1 ZFAT KDM1B AAK1 ENSG00000279354 ARHGEF7 FAM107B APMAP NFIL3 GTF3C1 SUPT4H1 PLAAT5 NUP188 ANXA2 CEACAM21 TMEM126B NDOR1 OSR2 PUS3 RBFA SAXO2
CCDC106 GRN TNPO2 AC009309.1 CYP4V2 C11orf71 ENSG00000283201 MIR365A ACADS AC026191.1 DDX39A HLCS SNORA78 OSGIN1 IL9R RNU6-813P NOB1 LOC124900323 ENSG00000227543 SPAG16 NELFB CRLS1 HERC3 ENSG00000215811 ENSG00000279601
TIMM21 ELP3 SNORA48 SH3BP2 RIMKLA ENSG00000282527 ENSG00000283263 LDHA AP5Z1 SNRPD1 FBXO28 KIF1C AFAP1 TAT-AS1 RRP36 SLC35D4 SRSF4 FAM43A NRDC MOSPD2 KCNH6 RNF26 BARD1 CBX8 ENSG00000240790
MIR3153 MIR3681HG LINC02777 ATF6B MLF1-DT RAD9A CFAP97 TTC39B STAG3L4 NIPSNAP3A MAP1LC3B ZNF784 SOD1 ENSG00000237499 RPS9 MIRLET7I MCTP2 ANKRD20A5P CUL9 VKORC1 ENSG00000167807 ENSG00000233806 VWA5A ENSG00000248161 PCCB
NXNL2 RAG2 ZCCHC4 FKRP RGS10 GUF1 ATP5PB GOLT1B ENSG00000257355 RNF139 UPF3A ACYP2 CEP19 SRSF3 AL358781.1 SPICE1 AC008443.4 FANCE WDR76 CHMP4B DNAJB1 RRP8 RAB3A ZNF689 POU2F2
GPR65 FBXO15 SIRAL1 PRKAG2 AL355297.2 TMEM258 ZFHX3-AS1 LITATS1 RAP1B PCOLCE-AS1 MAPK8 DCDC1 RPL34-DT CSE1L CD3D HABP2 CCNY ORC5 ZNF507 FKTN MUS81 EPN2 FBXO21 BTK DDA1
MVK DNAH10 ARHGDIB RB1-DT HNRNPA2B1 LOC124902076 AC090844.2 VAT1 ARMC10 AMPD2 ENSG00000283590 ALAS1 OSGIN2 DEPDC1B AC068473.5 JAML CENPF SPRTN CFAP298-TCP10L ATP5MG TYW2 PSME4 CLPB CEP112 MT-ND2
FGF9 FAAP24 SYVN1 TSPAN10 MIB2 SAMTOR ENSG00000247699 UBE2Q2P13 FBXL12 SOCS2-AS1 IRF2-DT HNRNPUL1 EZR SNAPC2 SUDS3 RPS13 MICOS10-DT FBXL5 ENSG00000257921 MIR1322 PTPA H2BC26 CYB5A PPP1R2 GAD2
ENSG00000272677 SIRT7 CYREN ENSG00000260274 AC093788.1 LOC124902108 TMEM229B TAF1A-AS1 KCNH3 PRXL2A SELPLG RUBCNL MPP2 GSK3B BCRP8 DENND2B AC008403.3 MED13 TENT4B GMFB OCEL1 C19orf25 RNU6ATAC32P KHK AP3S1
ACADSB TIMM8B SRRM1 LCDR POU2AF1 KCNA10 PPT2 ZSWIM8 DNAJC6 FAM174C CRADD ANXA9 AC004832.4 THYN1 DDX46 MIEN1 ENSG00000100101 DIMT1 ENSG00000157306 LINC01943 ENSG00000245958 SLC38A9 CHD9 CD3G TAOK2
ARHGEF4 STX18-AS1 SLF1 UBA5 KXD1 WDR75 ABR SKA2 AC084291.1 MIR875 SLC35F5 PRKG2-AS1 DDX19B TEX30 DMXL1 ZNF337 ADD1 NICN1 RPL41 ATF7-AS1 DHRS7B BLZF1 HMGA1 ZBTB33 ZBTB45
DLG2 CCDC40 ARL5C UBE2S RPL13AP11 CRHR1 ZNF691-DT MTO1 ATP6V1B1-AS1 C2CD4B AC015912.3 MRI1 PUS7L SARS1 SMIM36 ENSG00000267146 SRR JMJD8 AC015795.1 TPI1 PNP UBE2O PMS1 CABLES2 LINC02950
ILDR1 SLC12A5 BMF SLC9A9 AC080078.1 ENSG00000259641 RALGPS2 COX18 AMDHD2 CDR2L LINC01979 NCBP2 POLA2 ATIC NOCT SMNDC1 RN7SL668P MTERF4 ENSG00000254762 RPL26L1-AS1 RMC1 ZNF692-DT ENSG00000261832 DNAJA3 MT-CYB
RNU6-8 TDG BRAT1 AL590644.1 ELOA SRPRB CROCCP3 DEF6 BLTP3B ST3GAL2 AK4 PCNT ENSG00000203709 ARAP2 TOR1A NGDN G3BP2 LZTR1 ENSG00000260657 PJA2 AHNAK POLDIP2 ETFDH PLEKHA2 XKR9
CLTC PARAIL SEC13 SNHG20 UBN2 RPRD1B CKAP2L KAT14 RECQL SPG11 CBX4 EIF5A2 TSNARE1 OIP5-AS1 KCTD14 AC084125.3 ANXA4 ZNF833P LSM14B OPA1 ALG12 SNORD48 NFX1 ZNF573 DECR1
ATP2B1-AS1 DRC2 NGFR ICOS ENSG00000250644 MYORG LATS2 GJA3 PFDN1 NQO1-DT TAL1 ENSG00000260774 RNU12 TRRAP SLC15A4 ATP5MC1 UBL7 NPLOC4 SIRT6 LOC124904522 LOC124902324 MTPN CENPS ENSG00000276805 ENSG00000231793
MRM2 AC025437.4 NUFIP2 LENG9 CYB5B RPS7P1 MIR4754 ZDHHC5 GFM2 ENSG00000262879 STKLD1 PIBF1 AC008735.2 IER5 CABIN1 IFFO2 PKNOX2 H3C11 SERTAD3 PSME1 DHRS4-AS1 EIF2A PKD1 SLC27A5 ETFB
PICART1 HCG27 ITGA9 YARS2 STRN SPDL1 HSPA5 SWT1 TMED1 ZBTB35 GNB2 SIDT2 PRH1 ANXA11 PARP12 AFF4 PRDX5 CCDC47 IST1 XRCC3 SNURF ENSG00000228624 VPREB1 AL161729.1 LRRCC1
PKN3 SPATA20 CD164 CTSA VPS45 TAF8 OTULIN-DT MTRF1L RBM10 TOX ZNHIT6 RABL6 ENSG00000267110 ENSG00000233792 STN1 B3GNT8 BMS1 AC011747.2 FZD3 ENSG00000267334 TEX2 DEAF1 UBE4A TMEM25 CDC73
RBMS3-AS2 TTC16 MYRF IFFO1 BBOF1 AL162231.2 DCAF5 ENSG00000231584 AC084346.1 FKBP3 OSBP2 ENO3 TIPE1 RTL8A ENSG00000279840 LMO1 ENSG00000273618 RNF181 PRIM1 ENSG00000230555 GARS1 TLCD1 MILIP RNF103 ENSG00000248121
PPP3CA ENSG00000237054 ARRDC3 AC110285.6 FAM24B COQ6 EIF1B ISOC2 AL022157.1 APOO ZHX1 GABBR1 TIPARP CHST10 RRAGC ENSG00000281010 TMEM120B GLMP ZNF639 METTL18 CDH1 SCAMP2 DTX4 AC004223.2 FUBP3
BLOC1S5-TXNDC5 SFMBT1 ANKRD11 TIGAR ENSG00000262587 IFIT5 SYCE1L EXOSC4 ENSG00000261084 EOLA2 DLX2-DT SPTAN1 GGNBP2 ENSG00000272772 AC034238.2 MPV17 NEFH RSRP1 NECTIN1 TRMT11 FPR1 DARS2 SLC25A4 UGP2 C1QTNF6
ATP8A1 COA1 RPS23 INSIG1 PFDN5 H3C9P ENSG00000268804 AC005523.1 JMJD4 CHORDC1 ENSG00000283563 ANKLE2 PLIN2 MIEF2 DGAT1 ERCC2 GOSR2 CSRNP2 P4HA3 KCNJ4 WDR17 FHL2 SDHA MAP3K7 AC079447.1
MAVS SVOP ENSG00000274259 MCF2L2 IGBP1 AGBL3 RNU7-7P MAP4K1 BOD1 HBD NKIRAS2 ENSG00000234521 IQSEC1 DUS4L ENSG00000230185 SLC11A2 DPH1 MMD SRRM3 ADTRP ARHGAP24 AP000786.1 HAUS2 NUDT1 MXD4
TLN2 RNA5SP103 ATP5IF1 GALT DTX1 SLC23A2 MIR4512 MFHAS1 NCKAP5L ADAMTS15 LIMS2 REEP5 ENSG00000227854 DAAM1 VPS50 NDRG3 PLBD2 ENSG00000259115 THTPA SEC22A ZNF564 RNU6-284P ZNF713 NCOA4 PTK2
MIGA1 TMEM147 LOC100996660 LOC124903398 ENSG00000264920 NIPSNAP1 SH3RF1 SSBP3 RNF122 ALDOA RHOQ ZNHIT3 TMEM87B TTLL1 EEPD1 TCEANC2 AC007029.1 C14orf93 DOHH WDR38 TTBK1 RPL10 ENSG00000270673 CUL3 ZNF436
THEMIS ZFPL1 CAAP1 NCOA6 ADGRE1 ZNF76 ENSG00000260572 MCEMP1 H2AZ2-DT ENSG00000280178 SLC25A15 ZBTB43 PPARD RANBP9 ZNF461 GMDS ZMYM6 UTP15 ENSG00000267125 POLR3C DAGLA TDRD7 AP4B1 ENSG00000235058 CNN2
GARIN5A ENSG00000267001 KRABD3 ZNF569 AKNA EFR3A VCP FAM220A AC011998.3 PTRH2 HTT TOP6BL TMSB4X HELB GSE1 TKFC DDX51 PTPRE TRAP1 SNORD58B CTR9 PPIL3 WWTR1 TXNL4B ENSG00000266969
PWP1 DNPEP FUZ RN7SL299P GRAMD4 LEPR MYCBP SMARCD2 BAG2 TMCO6 RNF144A ENSG00000277035 KCNK5 IGSF9B TBC1D10A RTN4R NPR3 ENSG00000223475 NOP2 AC008572.1 ACTN1-DT DDX52 HMGCR DOP1B AP1S1
NSFL1C NUP50 AL391863.2 RUVBL2 DICER1-AS1 ENSG00000254780 TTI1 AL662844.4 SRPRA AP000777.1 SLC71A3P SGCB AJUBA SCAP RN7SKP175 TAOK3 HIST1H3B FBXO41 COMMD10 LINC02870 RTL6 TNKS SLC37A1 ATP2A1 RMDN1
AL137856.1 DHRS4 CTNNB1 S100A5 ENSG00000280991 GART VGLL4 COA5 INTS6L-AS1 PARG TC2N MAP2K5-DT ZNF445 FHL1P1 BAALC FAM86C2P RCN1 CLCN7 AC008875.1 SLC25A12 ENSG00000259784 HHAT ENSG00000254427 FRMD4B CLK2
TRNAU1AP AQR VPS37C SLC2A1-DT MAPK1 CLASRP PDCD6IPP2 SRSF10 RECK TRAV17 NHLRC3 COX6C AP002358.1 TMEM209 ENSG00000275674 GLUL TIGD1 GPN3 LGALSL RPLP2P4 SNRNP40 FAM8A1 POLR3D BLMH ENSG00000230530
HMGCL PGD TUBA1A ZNF280B RABGGTB FERMT3 ALS2 HDAC11-AS1 JRKL TTLL7 CGB7 ALDH18A1 AC092117.1 ZNF143 EIF2S2 CBFA2T2 ASTN2 ENSG00000280304 AP000911.1 MNS1 RFX2 PLEKHA8 ZSCAN22 KLC1 C18orf32
DIAPH3 RRP7A MRPL15 ZC3HAV1 H2AC15 OTUB1 ENSG00000224647 HNRNPA0 MARCHF3 CFLAR LAMA2 SLC29A2 HCP5 SUGT1P4-STRA6LP BASP1-AS1 SLC25A40 ZNHIT2 ARID5A ENSG00000272162 AC093484.2 MIR5695 PDHX PABPC1L AC012313.9 TMEM74
CDK11A FIRRM MIR4638 MUTYH P2RY10 AL008636.1 CTDP1 ATP6V0A2 ZNF766 NME1 LINC03015 MMP11 ENSG00000245750 SDHAP4 MRGBP SLC25A5-AS1 RPL13AP27 SMARCA4 BCL11B CTIF AURKB RASGRP2 LINC00853 SLC52A2 SEC11A
CKS1B TLK2 STXBP5 DENND6A-DT AC084125.1 MFSD6 EFHD2 RN7SL363P GPR183 PKD1-AS1 SKP2 ENSG00000256646 CAMSAP1 TNNT3 SAE1 COQ2 KRT73-AS1 MCRIP2 ATAD3A DNAI4 FAM111A CRIP2 MCPH1-DT ENSG00000244560 ITGB1BP1
XKR5 RPS6KA5 FDXR TPCN2 CWC15 AC084082.1 XPO7 MRPS31P5 SLC25A39 PANK4 RPL27 DYM DERL2 SLC7A5P1 VIRMA-DT STOML2 ODAD3 CTSH SIRT2 IKBKE STK35 STIMATE-MUSTN1 SASS6 ENSG00000267321 ACSF3
TP53TG5 C11orf21 ENSG00000226942 ENSG00000253669 EPS15L1 KDM7A PPM1K-DT AL139288.1 PIK3C2A ALKBH1 SPATA7 TSR3 NUDT7 RNF214 IRF7 C12orf75 CLCN6 MECP2 ENSG00000279368 TOLLIP COLEC11 SPTLC1 FAM120C ATP13A2 GNPAT
GLCE TNFAIP3 OXR1 B3GALT9 CHFR ENSG00000258271 DPM1 IMMP1L SPATA1 KHDC1-AS1 CHP1 COX6A1 LEPROT ATP6V1E1 PDCD6IP METTL14 NDUFA6 ENSG00000279901 ENSG00000276089 RHBDF1 KIFAP3 HSPA2-AS1 CIAPIN1 FMR1 GATD1-DT
LRRC28 MDN1 TRIM3 ADK LNX2 FZD1 PRKCD AL592431.2 CDC27 SLAIN1 SNHG3 PPT2-EGFL8 ZBED8L ENSG00000250485 MTUS1 EIF3A LINC01013 KRTAP12-3 RNU11 SEL1L KLHL25 SLC24A1 TRAPPC1 LRRC9 ZNF525
CD52 ENSG00000274430 TMEM182 ENSG00000260302 ZSWIM1 HSD17B8 DNTTIP1 ANKRD6 MIR3680-2 UPF2 ENSG00000273184 ENSG00000263063 HSPH1 FHIP1A TTBK2 AL117378.2 TXLNA SLC39A8 P2RX5-TAX1BP3 PSCA ENSG00000205464 ABCB9 SPR VAC14 UPF3B
PAM16 RNF40 RPL8P5 ENSG00000259347 ENSG00000262304 AC002310.4 THAP2 HRH3 LGALS12 PBX4 AC048341.2 ZBTB7A NID2 NPL PPM1D PPWD1 IBA57 ENSG00000261420 MIR4522 PDE3B MTA1 AC245052.1 DPF2 MRPL20-AS1 FAM78B
EML2 HMGN1 TMIGD2 NMT2 TWSG1-DT PM20D2 TAGAP-AS1 ENSG00000205579 ENSG00000218586 LINC00327 SH3YL1 CBFB AQP7 GDI2 SRXN1 AL353152.1 AC087289.5 NCAPD3 TMF1 R3HCC1 CLVS2 STAMBP KIF13B CPT2 CSNK1G3
MARCHF8 UMODL1 SLC66A2 VILL ACTR10 DECR2 FAM53B PIK3AP1 MRPS22 RAB4A-AS1 MT-TA NUP160 NUDT21 SLC8A2 MACF1 PLOD3 ENSG00000276627 ZDHHC3 SF3B5 SHF CEBPE CLSTN1 HTATSF1 CDK5RAP1 KNL1
RAD51AP1 ZCWPW1 ENSG00000250938 FHL3 PAQR4 PRPS2 PHOX2A ELAPOR2 RAB26 DAGLB IGHV1-3 NCOA7 ENSG00000255145 PDIK1L LINC01192 FGD6 RND3 CNTFR SLC39A6 BOLA3 CARMIL2 PHKB ACTR8 COMMD5 TIAL1
CCDC83 ABLIM1 ENSG00000225806 SYCP2 AC005759.1 LRP12 HDAC7 ZDHHC14 RPS28 AC010913.1 PHF1 RAB15 MRPS18A ARHGEF2-AS2 PIGA POLR3A ENSG00000273249 STX4 CCNO-DT PPP5C ENSG00000275198 TMEM263 ALDH5A1 USP35 LRRC42
POLR1C KCNH2 TSPAN15 RPL22 NPC1 SLC35B4 NDFIP2 MT2A ENSG00000224407 AC091212.1 SMU1 C2orf69 LSG1 LINC01315 HPX TPK1 KDM1A ENSG00000248925 GUK1 SLC38A2-AS1 SLC25A10 TRIM16L TOP1MT SEC14L5 FTL
ENSG00000258311 SPINT2 ENSG00000270664 PTP4A3 NADSYN1 B4GAT1 RAD23B RSL1D1 BTN3A1 ANTXR2 ZC3H18 AC005696.1 PIGK ST6GALNAC6 ENSG00000273155 AL021878.2 RSPH1 LIX1L-AS1 ZC4H2 WASF3 SLC4A11 MIR3912 ZSCAN10 AL137060.3 ASIC4
EIF1 GALNT8 RBMS1 RRP12 ENHO ENSG00000260735 ZFTRAF1 PTPN7 COX7A2 FAM234B PIM3 KDELR2 ENSG00000269755 CPOX BIRC2 ZNF671 RELA ENSG00000272980 CFAP410 SUN1 ADCK2 COX7C ENSG00000272721 AC015813.1 MYL6B-AS1
TUBB3 RAB5C MAX ENSG00000150526 POMT2 EFEMP2 RIPOR2 ENSG00000236030 CYP2U1 SCAMP5 OLMALINC TUBGCP3 FBXW5 ZSCAN5A MS4A14 RAB24 CDC50A ENSG00000226419 SMIM2-AS1 TMX3 STX7 QARS1 ARG2 CD58 ADAM17
BZW1 SIRT3 NPIPB2 NKRF MRPL9 PSMD10 LYSMD3 AL596094.1 GPR137 CCNQ CERCAM CHSY1 MIPEP RNF216P1 ALDH3A2 ENSG00000245904 MSRB1 CYSTM1 LRRC45 UIMC1 RN7SL2 CZIB LRRC71 MIR1538 POLE2
STX1A BCLAF1 ATL3 CCRL2 RPL3 PLXNC1 TECPR2 ATP5PD FLAD1 PDLIM1 NADK TTC19 SEC24A TMEM120A PPIL6 SECISBP2 MS4A7 PBX3 LY9 AFG2B EXOC5 AC125494.1 RNF222 PRR9 KLF2
ARMC6 DNAJC9-AS1 TMEM52 SMIM20 NDUFAF8 CMTM4 ALDH6A1 ATG5 ASB7 PIP5K1C MT-CO2 DCAKD ABI2 ASB8 ECHDC1 ENSG00000266906 ZNRD2 OMA1 MCM10 AARS1 PCED1A POLE3 FEM1B PDIA6 NOP14
OAZ1 ENSG00000246877 INVS TMX2 ANAPC15 CARS1 TRIP4 ENSG00000225446 TIMM22 MCIDAS OCIAD2 ENSG00000228288 MRPS15 AC019131.1 ENSG00000271018 ENSG00000272562 CAT BYSL SMPD4 RPL11 H2BC27P FAHD1 LRIG1 AP1S3 FXYD5
ENSG00000204055 ENSG00000197943 ENSG00000267852 ARRDC2 C19orf12 EXOC8 UBIAD1 ENSG00000232065 EFNB2 VSX1 ENSG00000259953 RNU6-883P OFD1 ARSG CEP350 MIR762HG TP53BP2 FAM227B RPS19BP1 TRABD2B KIAA1191 ZNF266 JKAMP FBXL13 GATD1
DAPK3 ENSG00000258728 LOC100421465 RGL4 PIGO USP10 YES1 WDSUB1 RNF213 RNVU1-14 ENSG00000279407 FBXO22 RPUSD4 ZNF70 DHX15 AC132872.1 RPL13P5 ATP6V1E2 AL354892.1 ATXN7L1 TPD52 SIDT1 CFAP119 KIF27 FABP5P3
ZNF543 OSGEPL1-AS1 SPOCD1 GIT2 GPR107 DAXX MVB12B MKNK1 ENSG00000258384 ZCCHC24 CBX7 AP001107.5 DMWD ARL14EP AP1B1P2 TFB2M RPL37 SKI AC120024.1 TSPAN13 HDAC3 MRPL13 SLC25A5 MIPEPP3 SIRPG
ARNT GDPGP1 AL390835.1 TOE1 ENSG00000280232 ZFP64 FKBP10 WASF2 POLR3B ENSG00000224418 ENSG00000226853 C6orf120 ZCCHC2 ATP2C1 LDHB ASXL2 PACS2 ATP2B2 BARHL1 RAN ODAD4 LINC00680 ENSG00000254860 ATP11A NOL3
ENSG00000165121 SLC25A35 AC103563.2 MAN1B1-DT CAPG FTO TAX1BP1 MTHFD2 KCNIP2-AS1 BORCS5 AC126768.2 CCNE2 RPS4Y1P1 UBXN1 CORO1C ENSG00000266891 MAGEH1 PLCL2 INPP5B COX8A CDK10 AL353708.1 ENSG00000267654 ANKRD7 CPNE7
MLLT6 C11orf98 MESD CDC34 ENSG00000227710 ENSG00000229388 ADCY3 EXOSC8P1 SLC9A3-OT1 CNOT7 KCNA2 ENSG00000260828 AGPAT1 PTPN9 BMP2K-DT MRPL12 HUNK EEF1AKMT2 FREM3 PI4KA BTF3L4 ERCC1 MTHFS SDHAP3 KATNAL2
AC009126.1 USP11 VPS41 CCDC50 WDR82 CELF1 SMIM14-DT CASC2 CCDC59 MAN1A1 RASA1 HRAS RASL11B CCDC77 TMEM248 TTC5 ENSG00000260404 RNF125 PBK RSU1 PIGT TNFRSF19 NCAPG2 DDX42 SEC22C
AMIGO1 ENSG00000224616 MINDY3 DDIAS CORO2A H2BC13 ENSG00000188185 SUGP1 PGBD2 H2AC20 CASP9 UNC5A H2AC12 MRPS5 PPAT NSRP1 SLC4A1AP SNRPA1 MIR6090 EWSR1 C21orf58 ENSG00000269139 FOXM1 LYRM4 AP001267.1
ENSG00000260992 CPVL MIR378D2HG ROMO1 MAZ SERPINI1 RIC8A C1orf198 MED24 ABHD16A RTEL1 GZMOP H3C12 AC064807.3 ATP1A3 SNRPA RPS25 KIF3A ENSG00000277782 VWA8-AS1 ACLY GPANK1 Z98752.4 JUN RPS4X
RBBP5 FKBP8 LINC00051 MOCS2-DT ENSG00000270775 ZNF774 MBIP RBM19 GNAO1-DT FAM168B FKBP2 SLC35E4 ANAPC7 SLC36A4 RBM48 KRT8P12 MIR548AW ENSG00000260493 ZNF84 SMPD4BP ENSG00000261459 GRK3-AS1 TMEM198B ZBTB5 AC015802.4
GAA DPY19L4 ENSG00000237139 HEATR3 ENSG00000252410 MICAL3 SQOR ENSG00000256237 GTF2A1 PDXK PPP3R1 CIDECP1 CEBPB SFTA2 ZNF593 CEP250 ACAT1 TIMM29 ESCO1 CORO7 MCU STAP2 RDM1P5 SH3PXD2A-AS1 IQGAP1
MRPL17 DDX3X ENSG00000271380 ASH1L USO1 ENSG00000238048 PPP2CB MTHFD2L TBC1D8 PLEKHG3 TRA2B TEKT5 RAB33B-AS1 ZNF687-AS1 AC126696.1 HECW2-AS1 DR1 ZDHHC20P1 APBA2 SRP14-DT SNHG17 HAND2 MAPK8IP3 H2BC12 KCTD17
SYNE1 IAH1 CAPN7 WDR46 ORMDL1 ENSG00000270790 ENSG00000255073 DMAC2 AL109945.1 UQCC6 COG4 MSL3P1 KBTBD6 ATP2A2 GGA2 AARSD1 KIAA0753 COQ7-DT ZBTB4 EVI5L UCP2 HM13-AS1 MIR3181 ARMH1 TPPP3
ARL2 ATP5MF-PTCD1 PHF3 RPA3 PALS2 PIGC ENSG00000245322 PDF ENSG00000258404 ATP8B2 ZNF17 SMARCC2 SLC30A5
